CTD Gene-Chemical Interactions
Organism: Homo sapiens
Source: Harmonizome
Chemical-gene interactions curated from literature

dexpanthenol: HMOX1
liensinine: CYP3A4
prodan: ALB
Iodocyanopindolol: ADRB1, ADRB2
  An indole that is 1H-indole substituted at positions 2, 3 and 7 by cyano, iodo and 3-(tert-butylamino)-2-hydroxypropoxy groups respectively. (Chemical Entities of Biological Interest Ontology, CHEBI_73370)
LE-Cl2MDP: ABCC2
lomeguatrib: MGMT
Biopterin: ABCC1, AGT
  A pterin derivative that consists of pterin bearing amino, oxo and 1,2-dihydroxypropyl substituents at positions 2, 4 and 6 respectively. The parent of the class of biopterins. (Chemical Entities of Biological Interest Ontology, CHEBI_15373)
proxyfan: HRH3
certoparin: TNF
TBC 3214: AGT, EDN1, TGFB1
S 3483: ATF6, CASP4, DDIT3, HSPA5, MAP1LC3B
nalmefene: OPRK1, OPRM1, PRL
Deoxycytidine: CASP3, DCK, SLC28A1
2-methoxycinnamaldehyde: IL1B, PTGS2
2-acetylphenothiazine: CD38, VAV2
E 3330: APEX1, CCND1, MAPK1, MAPK3, NR3C1
4-hydroxyclomiphene: ESR1
Oxaloacetates: SLC22A7
Benzaldehydes: ALDH1A2, ALDH2
  Any arenecarbaldehyde that consists of a formyl substituted benzene ring and its substituted derivatives thereof. (Chemical Entities of Biological Interest Ontology, CHEBI_22698)
HMR 3339: PLAT
16-ketoestrone: AKR1A1, AKR1B1, AKR7A2, ESR2
  A 3-hydroxy steroid that has formula C18H20O3. (Chemical Entities of Biological Interest Ontology, CHEBI_34166)
Merbromin: CA2, GSTA3, GSTP1
olopatadine: HRH1
desflurane: AVP, HTT, ICAM1, REN, SELE, TNF
pentrinitrol: ALDH2
daunorubicinol: AKR1B10, CBR1
SK&F 83959: CAMK2A, DRD1, DRD3
daidzin: ALDH2, PGR
3-deazaadenosine: APOB, APOE, CASP3
2,5-dichlorobiphenyl: SULT2A1
  A dichlorobiphenyl that is p-dichlorobenzene in which one of the hydrogens has been replaced by a phenyl group. (Chemical Entities of Biological Interest Ontology, CHEBI_34246)
